GO term: positive regulation of release of sequestered calcium ion into cytosol
Species: Rattus norvegicus
Database: Gene Ontology annotations
Description: Any process that activates or increases the frequency, rate or extent of the release into the cytosolic compartment of calcium ions sequestered in the endoplasmic reticulum or mitochondria.
Identifier: GO:0051281
Synonyms: positive regulation of cytosolic release of sequestered calcium ion (Ca2+); positive regulation of cytosolic release of stored calcium ion (Ca2+); positive regulation of release of stored calcium ion (Ca2+) into cytosol; up regulation of release of sequestered calcium ion into cytosol; up-regulation of release of sequestered calcium ion into cytosol; upregulation of release of sequestered calcium ion into cytosol
Parent terms: is a regulation of release of sequestered calcium ion into cytosol; is a positive regulation of calcium ion transmembrane transport
Regulates: positively regulates release of sequestered calcium ion into cytosol
Aspect: biological process
Evidence codes: IBA biological aspect of ancestor; IDA direct assay; IEA electronic annotation; IMP mutant phenotype; ISO sequence orthology; ISS sequence or structural similarity

Genes annotated directly (18):
- Ednra (endothelin receptor type A): involved in, IMP PMID:12628492
- Abl1 (ABL proto-oncogene 1, non-receptor tyrosine kinase): acts upstream of or within, ISO
- Bax (BCL2 associated X, apoptosis regulator): acts upstream of or within, ISO
- Npsr1 (neuropeptide S receptor 1): involved in, ISS; IBA; IEA; ISO
- Ptgdr2 (prostaglandin D2 receptor 2): involved in, IMP PMID:12975488
- Bdkrb1 (bradykinin receptor B1): involved in, IDA PMID:15576455
- Akap6 (A-kinase anchoring protein 6): involved in, IMP PMID:12709444
- P2ry6 (pyrimidinergic receptor P2Y6): involved in, IMP (part of cellular response to pyrimidine ribonucleotide; occurs in microglial cell) PMID:17410128
- Il13 (interleukin 13): involved in, IDA PMID:20045483
- Snca (synuclein alpha): involved in, IEA; ISO
- Ntsr1 (neurotensin receptor 1): involved in, IMP PMID:10799761
- Lhcgr (luteinizing hormone/choriogonadotropin receptor): involved in, IDA PMID:8187959
- Cd19 (CD19 molecule): acts upstream of or within, ISO | involved in, IEA; ISO
- Cxcl9 (C-X-C motif chemokine ligand 9): involved in, IEA; ISO
- Gpr39 (G protein-coupled receptor 39): acts upstream of or within, ISO
- Dbi (diazepam binding inhibitor, acyl-CoA binding protein): involved in, IMP PMID:9804683
- Trdn (triadin): involved in, IMP PMID:21811790
- Thy1 (Thy-1 cell surface antigen): involved in, IDA PMID:2873512

Genes annotated directly: involved in, ISS; IEA; ISO (4):
- Cemip (cell migration inducing hyaluronidase 1)
- Aplnr (apelin receptor)
- Casq1 (calsequestrin 1)
- Cxcl10 (C-X-C motif chemokine ligand 10)

Genes annotated directly: involved in, ISO (11):
Trpc1 Cxcl11 Drd1 F2 Gsto1 Sri Plcg1 Pdpk1 Cx3cl1 Xcl1 F2rl3

Genes annotated directly: involved in, ISS; ISO (4):
Cxcr3, F2r, Capn3, Gper1

Shown not to apply (1):
- Bdkrb1 : involved in, IDA PMID:15319421
